Organism: Mus musculus
Source: Enrichr library MGI Mammalian Phenotype 2017
Set type: genes associated with a phenotype

Genes (168):
Abca1, Abcg1, Abhd5, Acad8, Acadl, Acadm, Acads, Acadvl, Acox1, Adcyap1, Adipoq, Adk, Agpat2, Agpat5, Ahr, Akr1b10, Aldob, Alms1, Amfr, Ank2, Apc, Apob, Por, Atf6, Atxn2,
Bag3, Bbs2, Bbs4, Bco1, Bco2, Bcs1l, Bhmt, Bmal1, Brd2, Brip1, Bscl2, C1qtnf9, C3, Cavin3, Cbs, Ccdc3, Cdkn1a, Cebpa, Clock, Cpt1c, Cspg4, Cthrc1, Cyp19a1, Cyp2e1, Ddit3,
Decr1, Dlk1, Ebf1, Elovl5, Elovl6, Epm2a, Epm2aip1, Ercc1, Fgf21, Fgl1, Fstl3, G6pc1, Gk, Gna11, Gnmt, Golm1, Gprc6a, Gpx7, Gstz1, Gucy2c, Hadha, Hadhb, Helz2, Hnf1a, Hnf4a,
Hprt1, Hsd11b1, Igf2bp1, Igfbp1, INS, Insr, Kdm3a, Kit, Kmt2b, Krt8, Lactb2, Ldlr, Lep, Lepr, Lgals3, Lipa, Lipi, Lpin1, Lrp6, Lta, Macroh2a1, Gck, Mat1a, Mc4r, Mgat4a,
Mir122, Mmut, Mrps34, Mttp, Ncoa5, Neil1, Nfe2l2, Nos3, Npc1, Npy5r, Npy6r, Nr1h3, Nr1h4, Oca2, Oma1, Opa3, Osmr, Pank1, Pcca, Pck1, Pemt, Pex13, Pex2, Pex7, Phyh,
Pik3c2g, Pitx3, Pla2g12b, Pla2g15, Pomc, Pou3f2, Ppara, Pparg, Ppargc1a, Ppargc1b, Prox1, Ptger4, Pzp2, Rbl1, Rgn, Rtn4rl1, Samd4, Scg5, Sec61a1, Serpinc1, Sesn2, Sirpa, Sirt3, Sirt7, Slc22a5,
Slc25a13, Slc2a4, Snap25, Socs1, Sod1, Sod2, Terf2ip, Them5, THUMPD3-AS1, Tlr2, Tlr5, Tnf, Trim37, Trp53, Trp53inp1, Tub, Txnip, Uros

Set: MP:0002628 hepatic steatosis
